sensory system
Danio rerio, ZFIN single-gene phenotypes, by affected structure or process

Nervous system responsible for transmitting sensory stimuli.

Identifier: ZFA:0000282
Synonyms: sensory systems
Parent terms: is a anatomical system; part of nervous system
Child terms with annotated genes: lateral line system (302); gustatory system (26); visual system (2094); vestibuloauditory system (470); olfactory system (143)
Aspect: zebrafish anatomy
Further genes annotated only to more specific terms: 2335

Genes whose perturbation gives this phenotype (196):
- adgrg6: (quality) adgrg6<tb233c> ZDB-PUB-060503-2; (quality) adgrg6<tr216e> ZDB-PUB-060503-2
- ahctf1: (quality) ahctf1<ti262c/ti262c> ZDB-PUB-060503-2
- anh: (quality) anh<m767> (AB) ZDB-PUB-060503-2; (quality) anh<m403> (AB) ZDB-PUB-060503-2; (quality) anh<m149> (AB) ZDB-PUB-060503-2
- ant: (quality) ant<m317> (AB) ZDB-PUB-060503-2; (quality) ant<m426> (AB) ZDB-PUB-060503-2
- aoi: (quality) aoi<tr222d/tr222d> ZDB-PUB-060503-2
- arc: (quality) arc<a3> (AB) ZDB-PUB-060503-2
- atoh7: (quality) atoh7<th241/th241> ZDB-PUB-060503-2
- atp1a1a.1: (quality) atp1a1a.1<hi3475Tg> ZDB-PUB-060503-2
- atp6ap2: (quality) atp6ap2<hi3681Tg> ZDB-PUB-060503-2
- atp6v1e1b: (quality) atp6v1e1b<hi577aTg> ZDB-PUB-060503-2
- aus: (quality) aus<t294> ZDB-PUB-060503-2
- bch: (quality) bch<ti282b/ti282b> ZDB-PUB-060503-2
- bil: (quality) bil<m429> (AB) ZDB-PUB-060503-2
- blc: (quality) blc<ty89/ty89> ZDB-PUB-060503-2; (quality) blc<th204b/th204b> ZDB-PUB-060503-2; (quality) blc<ts23/ts23> ZDB-PUB-060503-2
- blockhead: (quality) blockhead<cm8> ZDB-PUB-060503-2
- bly: (quality) bly<a12> (AB) ZDB-PUB-060503-2
- boo: (quality) boo<cm3> ZDB-PUB-060503-2
- bot: (quality) bot<m663> (AB) ZDB-PUB-060503-2
- brk: (quality) brk<m452> (AB) ZDB-PUB-060503-2
- bru: (quality) bru<s3556> ZDB-PUB-060503-2; (quality) bru<tw212d/tw212d> ZDB-PUB-060503-2; (quality) bru<m148> (AB) ZDB-PUB-060503-2
- bub: (quality) bub<m450> (AB) ZDB-PUB-060503-2
- bum: (quality) bum<tg413> ZDB-PUB-060503-2; (quality) bum<tm127d> ZDB-PUB-060503-2; (quality) bum<to20> ZDB-PUB-060503-2
- bxe: (quality) bxe<tz214c> ZDB-PUB-060503-2
- cco: (quality) cco<ty86b/ty86b> ZDB-PUB-060503-2; (quality) cco<ta87/ta87> ZDB-PUB-060503-2
- cct3: (quality) cct3<jt5/jt5> ZDB-PUB-060503-2
- cdh2: (quality) cdh2<m117/m117> (AB) ZDB-PUB-060503-2; (quality) cdh2<r210/r210> ZDB-PUB-060503-2
- cdh23: (quality) cdh23<tj264/tj264> ZDB-PUB-060503-2
- chrd: (quality) chrd<tm84/tm84> ZDB-PUB-060503-2; (quality) chrd<tt250/tt250> ZDB-PUB-060503-2
- cle: (quality) cle<m474> (AB) ZDB-PUB-060503-2
- clx: (quality) clx<tj244/tj244> ZDB-PUB-060503-2
- cnc: (quality) cnc<cm10> ZDB-PUB-060503-2
- cob: (quality) cob<m185> (AB) ZDB-PUB-060503-2
- coo: (quality) coo<tm130f> ZDB-PUB-060503-2; (quality) coo<tw33> ZDB-PUB-060503-2
- copz1: (quality) copz1<hi528Tg> ZDB-PUB-060503-2
- cpsf4: (quality) cpsf4<hi1Tg> (AB) ZDB-PUB-060503-2
- crb2a (crumbs cell polarity complex component 2a): (quality) crb2a<m98/m98> (AB) ZDB-PUB-060503-2; (quality) crb2a<m298> (AB) ZDB-PUB-060503-2; (quality) crb2a<m320> (AB) ZDB-PUB-060503-2; 1 more
- dad: (quality) dad<m549> (AB) ZDB-PUB-060503-2
- dctn1a: (quality) dctn1a<m632> (AB) ZDB-PUB-060503-2
- dfd: (quality) dfd<tj241a/tj241a> ZDB-PUB-060503-2
- dgn: (quality) dgn<m94> (AB) ZDB-PUB-060503-2; (quality) dgn<m372> (AB) ZDB-PUB-060503-2
- dharma: (quality) dharma<th211/th211> ZDB-PUB-060503-2; (quality) dharma<m168/m168> (AB) ZDB-PUB-060503-2
- dis: (quality) dis<m704> (AB) ZDB-PUB-060503-2
- disp1: (quality) disp1<th6/th6> ZDB-PUB-060503-2; (quality) disp1<tf18b/tf18b> ZDB-PUB-060503-2; (quality) disp1<ty60/ty60> ZDB-PUB-060503-2; 2 more
- dlat: (quality) dlat<a13/a13> (AB) ZDB-PUB-060503-2
- dul: (quality) dul<tu45/tu45> ZDB-PUB-060503-2
- eef1a1l1: (quality) eef1a1l1<hi1116bTg> ZDB-PUB-060503-2
- emc3: (quality) emc3<a1> (AB) ZDB-PUB-060503-2
- emp: (quality) emp<m107> (AB) ZDB-PUB-060503-2
- epb41l5: (quality) epb41l5<b781/b781> ZDB-PUB-060503-2
- eps: (quality) eps<tt286c> ZDB-PUB-060503-2
- era: (quality) era<tc288c> ZDB-PUB-060503-2
- eso: (quality) eso<tp85d> ZDB-PUB-060503-2
- exi: (quality) exi<m716> (AB) ZDB-PUB-060503-2
- ext2: (quality) ext2<to79c/to79c> ZDB-PUB-060503-2; (quality) ext2<to273b/to273b> ZDB-PUB-060503-2; (quality) ext2<tw25e/tw25e> ZDB-PUB-060503-2; 1 more
- eya1: (quality) eya1<hi2933Tg> ZDB-PUB-060503-2; (quality) eya1<tc257e/tc257e> ZDB-PUB-060503-2; (quality) eya1<to15b/to15b> ZDB-PUB-060503-2; 2 more
- fac: (quality) fac<tj13/tj13> ZDB-PUB-060503-2
- fad: (quality) fad<tg14/tg14> ZDB-PUB-060503-2; (quality) fad<tp94c/tp94c> ZDB-PUB-060503-2; (quality) fad<tk224/tk224> ZDB-PUB-060503-2; 2 more
- fgf8a: (quality) fgf8a<ti282a/ti282a> ZDB-PUB-060503-2
- ful: (quality) ful<tq279/tq279> ZDB-PUB-060503-2
- gdf6a: (quality) gdf6a<m306> (AB) ZDB-PUB-060503-2; (quality) gdf6a<m390> (AB) ZDB-PUB-060503-2; (quality) gdf6a<m233> (AB) ZDB-PUB-060503-2
- gec: (quality) gec<m469> (AB) ZDB-PUB-060503-2
- gin10: (quality) gin10<kc10> ZDB-PUB-060503-2
- gli1: (quality) gli1<tm276b/tm276b> ZDB-PUB-060503-2; (quality) gli1<ts269/ts269> ZDB-PUB-060503-2; (quality) gli1<te370a/te370a> ZDB-PUB-060503-2
- gnat2: (quality) gnat2<w21/w21> (AB) ZDB-PUB-060503-2
- hhip: (quality) hhip<tc256d/tc256d> ZDB-PUB-060503-2
- hos: (quality) hos<m751> (AB) ZDB-PUB-060503-2
- ift54: (quality) traf3ip1<m649> (AB) ZDB-PUB-060503-2; (quality) traf3ip1<tp49d> ZDB-PUB-060503-2
- ift70: (quality) ift70<m477> (AB) ZDB-PUB-060503-2
- ift88: (quality) ift88<tz288/tz288> ZDB-PUB-060503-2
- ivy: (quality) ivy<tp30/tp30> ZDB-PUB-060503-2; (quality) ivy<tm271a/tm271a> ZDB-PUB-060503-2
- kei: (quality) kei<tb213b/tb213b> ZDB-PUB-060503-2; (quality) kei<tc242a/tc242a> ZDB-PUB-060503-2; (quality) kei<ts242a/ts242a> ZDB-PUB-060503-2; 2 more
- krt: (quality) krt<m699> (AB) ZDB-PUB-060503-2
- lama1: (quality) lama1<tf235/tf235> ZDB-PUB-060503-2; (quality) lama1<tp82/tp82> ZDB-PUB-060503-2; (quality) lama1<tr203/tr203> ZDB-PUB-060503-2; 23 more
- lamb1a: (quality) lamb1a<m135> (AB) ZDB-PUB-060503-2; (quality) lamb1a<tm61/tm61> ZDB-PUB-060503-2; (quality) lamb1a<ti228b/ti228b> ZDB-PUB-060503-2; 9 more
- lamc1: (quality) lamc1<tm89/tm89> ZDB-PUB-060503-2; (quality) lamc1<ti263a/ti263a> ZDB-PUB-060503-2; (quality) lamc1<te223/te223> ZDB-PUB-060503-2; 16 more
- mafba: (quality) mafba<b337/b337> (AB) ZDB-PUB-060503-2
- mcm3: (quality) mcm3<hi319Tg> ZDB-PUB-060503-2; (quality) mcm3<hi3068Tg> ZDB-PUB-060503-2
- med12: (quality) med12<m807/m807> ZDB-PUB-060503-2; (quality) shr<m33> (AB) ZDB-PUB-060503-2
- mgr: (quality) mgr<m174> (AB) ZDB-PUB-060503-2
- mib1: (quality) mib1<ta52b/ta52b> ZDB-PUB-060503-2; (quality) mib1<m178/m178> (AB) ZDB-PUB-060503-2; (quality) mib1<m132/m132> (AB) ZDB-PUB-060503-2
- miz: (quality) miz<m293> (AB) ZDB-PUB-060503-2
- mlk: (quality) mlk<tg2/tg2> ZDB-PUB-060503-2
- mnl: (quality) mnl<z2> (AB) ZDB-PUB-060503-2
- mre: (quality) mre<a6> (AB) ZDB-PUB-060503-2
- msk: (quality) msk<a4> (AB) ZDB-PUB-060503-2
- mtc: (quality) mtc<ta221/ta221> ZDB-PUB-060503-2
- nba: (quality) nba<da10> (AB) ZDB-PUB-060503-2
- ndr1: (quality) ndr1<hi975Tg> ZDB-PUB-060503-2
- ndr2: (quality) ndr2<tf219/tf219> ZDB-PUB-060503-2; (quality) ndr2<m294/m294> (AB) ZDB-PUB-060503-2; (quality) ndr2<m122> (AB) ZDB-PUB-060503-2; 2 more
- nie: (quality) nie<m743> (AB) ZDB-PUB-060503-2
- nrf1: (quality) nrf1<hi399Tg> ZDB-PUB-060503-2
- nup93: (quality) nup93<hi1515Tg> ZDB-PUB-060503-2; (quality) nup93<hi4Tg> (AB) ZDB-PUB-060503-2; (quality) nup93<hi2400Tg> ZDB-PUB-060503-2; 4 more
- otog: (quality) otog<tg203d> ZDB-PUB-060503-2; (quality) otog<te296f> ZDB-PUB-060503-2; (quality) otog<ti272c> ZDB-PUB-060503-2; 14 more
- otop1: (quality) otop1<tm317d/tm317d> ZDB-PUB-060503-2
- pals1a: (quality) pals1a<m520/m520> (AB) ZDB-PUB-060503-2; (quality) pals1a<m227/m227> (AB) ZDB-PUB-060503-2
- pca: (quality) pca<a2> (AB) ZDB-PUB-060503-2
- pio: (quality) pio<ts41/ts41> ZDB-PUB-060503-2; (quality) pio<tb202/tb202> ZDB-PUB-060503-2; (quality) pio<tc276c/tc276c> ZDB-PUB-060503-2; 2 more
- pkt: (quality) pkt<m288> (AB) ZDB-PUB-060503-2
- pmela: (quality) pmela<th236a> ZDB-PUB-060503-2
- pold1: (quality) pold1<ta53c/ta53c> ZDB-PUB-060503-2; (quality) pold1<ty76/ty76> ZDB-PUB-060503-2; (quality) pold1<tu255e/tu255e> ZDB-PUB-060503-2; 2 more
- pou5f3: (quality) pou5f3<hi349Tg> ZDB-PUB-060503-2
- ptch1: (quality) ptch1<tj222/tj222> ZDB-PUB-060503-2
- ptch2: (quality) ptch2<tc294z> ZDB-PUB-060503-2
- ptw: (quality) ptw<m481> (AB) ZDB-PUB-060503-2
- rax: (quality) rx3<t25181/t25181> ZDB-PUB-060503-2; (quality) rx3<t25327/t25327> ZDB-PUB-060503-2
- rde: (quality) rde<a5> (AB) ZDB-PUB-060503-2
- rerea: (quality) rerea<tb210/tb210> ZDB-PUB-060503-2
- ric1: (quality) ric1<m715> (AB) ZDB-PUB-060503-2; (quality) ric1<m641> (AB) ZDB-PUB-060503-2; (quality) ric1<m713> (AB) ZDB-PUB-060503-2; 1 more
- sbl: (quality) sbl<to4/to4> ZDB-PUB-060503-2
- sbno1: (epithelium decreased thickness) WT + MO1-sbno1 ZDB-PUB-111011-8
- sbno2a: (epithelium decreased thickness) WT + MO1-sbno2a ZDB-PUB-111011-8
- sec23a: (quality) sec23a<m299/m299> (AB) ZDB-PUB-060503-2
- sec24d: (quality) sec24d<m494> (AB) ZDB-PUB-060503-2; (quality) sec24d<m137> (AB) ZDB-PUB-060503-2; (quality) sec24d<m606> (AB) ZDB-PUB-060503-2; 2 more
- sec61a1a: (quality) sec61a1a<hi1058Tg> ZDB-PUB-060503-2
- sed: (quality) sed<m327> (AB) ZDB-PUB-060503-2
- sfpq: (quality) sfpq<m427/m427> (AB) ZDB-PUB-060503-2; (quality) sfpq<tr241/tr241> ZDB-PUB-060503-2
- shha: (quality) shha<tbx392/tbx392> ZDB-PUB-060503-2; (quality) shha<tbq70> ZDB-PUB-060503-2
- sid: (quality) sid<m604> (AB) ZDB-PUB-060503-2
- skm: (quality) skm<m88> (AB) ZDB-PUB-060503-2
- slbp (stem-loop histone mRNA binding protein): (quality) slbp<ty77e/ty77e> ZDB-PUB-060503-2
- slc12a2: (quality) slc12a2<tg414b/tg414b> ZDB-PUB-060503-2; (quality) slc12a2<to27d/to27d> ZDB-PUB-060503-2
- slc45a2: (quality) slc45a2<b4> (AB) ZDB-PUB-060503-2; (quality) slc45a2<tm83a> ZDB-PUB-060503-2; (quality) slc45a2<tr282> ZDB-PUB-060503-2; 4 more
- smarca4a: (quality) smarca4a<a8/a8> (AB) ZDB-PUB-060503-2; (quality) smarca4a<a50> (AB) ZDB-PUB-060503-2
- smo: (quality) smo<hi1640Tg> ZDB-PUB-060503-2; (quality) smo<hi229Tg> ZDB-PUB-060503-2
- sox10: (quality) sox10<tw2/tw2> ZDB-PUB-060503-2; (quality) sox10<m241> (AB) ZDB-PUB-060503-2; (quality) sox10<m618/m618> (AB) ZDB-PUB-060503-2; 2 more
- spok: (quality) spok<tc311/tc311> ZDB-PUB-060503-2
- sub: (quality) sub<tq289a> ZDB-PUB-060503-2
- sufu: (quality) sufu<tm146d/tm146d> ZDB-PUB-060503-2
- supt5h: (quality) supt5h<m806/m806> ZDB-PUB-060503-2
- supt6h: (quality) supt6h<m313/m313> (AB) ZDB-PUB-060503-2
- synj1: (quality) synj1<a14/a14> ZDB-PUB-060503-2
- taf7: (quality) taf7<hi889Tg> ZDB-PUB-060503-2
- tbx1 (T-box transcription factor 1): (quality) tbx1<tu285/tu285> ZDB-PUB-060503-2; (quality) tbx1<tm208/tm208> ZDB-PUB-060503-2
- tcf7l1a: (quality) tcf7l1a<m881/m881> ZDB-PUB-060503-2
- tdgf1: (quality) tdgf1<m134/m134> (AB) ZDB-PUB-060503-2
- tdo: (quality) tdo<tt245> ZDB-PUB-060503-2; (quality) tdo<tv60a> ZDB-PUB-060503-2; (quality) tdo<tp31> ZDB-PUB-060503-2; 7 more
- tew: (quality) tew<m303> (AB) ZDB-PUB-060503-2
- thi: (quality) thi<m214> (AB) ZDB-PUB-060503-2
- trpm7: (quality) trpm7<tz310c> ZDB-PUB-060503-2
- turbulent: (quality) turbulent<m125> (AB) ZDB-PUB-060503-2
- twn: (quality) twn<m359> (AB) ZDB-PUB-060503-2
- uhi: (quality) uhi<m172> (AB) ZDB-PUB-060503-2; (quality) uhi<m476> (AB) ZDB-PUB-060503-2
- unm_m150: (quality) unm_m150<m150> (AB) ZDB-PUB-060503-2
- unm_m183: (quality) unm_m183<m183> (AB) ZDB-PUB-060503-2
- unm_m198: (quality) unm_m198<m198> (AB) ZDB-PUB-060503-2
- unm_m210: (quality) unm_m210<m210> (AB) ZDB-PUB-060503-2
- unm_m219: (quality) unm_m219<m219> (AB) ZDB-PUB-060503-2
- unm_m220: (quality) unm_m220<m220> (AB) ZDB-PUB-060503-2
- unm_m234: (quality) unm_m234<m234> (AB) ZDB-PUB-060503-2
- unm_m251: (quality) unm_m251<m251> (AB) ZDB-PUB-060503-2
- unm_m269: (quality) unm_m269<m269> (AB) ZDB-PUB-060503-2
- unm_m283: (quality) unm_m283<m283> (AB) ZDB-PUB-060503-2
- unm_m287: (quality) unm_m287<m287> (AB) ZDB-PUB-060503-2
- unm_m318: (quality) unm_m318<m318> (AB) ZDB-PUB-060503-2
- unm_m389: (quality) unm_m389<m389> (AB) ZDB-PUB-060503-2
- unm_m392: (quality) unm_m392<m392> (AB) ZDB-PUB-060503-2
- unm_m393: (quality) unm_m393<m393> (AB) ZDB-PUB-060503-2
- unm_m394: (quality) unm_m394<m394> (AB) ZDB-PUB-060503-2
- unm_m428: (quality) unm_m428<m428> (AB) ZDB-PUB-060503-2
- unm_m431: (quality) unm_m431<m431> (AB) ZDB-PUB-060503-2
- unm_m539: (quality) unm_m539<m539> (AB) ZDB-PUB-060503-2
- unm_m548: (quality) unm_m548<m548> (AB) ZDB-PUB-060503-2
- unm_m554: (quality) unm_m554<m554> (AB) ZDB-PUB-060503-2
- unm_m562: (quality) unm_m562<m562> (AB) ZDB-PUB-060503-2
- unm_m668: (quality) unm_m668<m668> (AB) ZDB-PUB-060503-2
- unm_m675: (quality) unm_m675<m675> (AB) ZDB-PUB-060503-2
- unm_m690: (quality) unm_m690<m690> (AB) ZDB-PUB-060503-2
- unm_m708: (quality) unm_m708<m708> (AB) ZDB-PUB-060503-2
- unm_m720: (quality) unm_m720<m720> (AB) ZDB-PUB-060503-2
- unm_m756: (quality) unm_m756<m756> (AB) ZDB-PUB-060503-2
- unm_m771: (quality) unm_m771<m771> (AB) ZDB-PUB-060503-2
- unm_m96: (quality) unm_m96<m96> (AB) ZDB-PUB-060503-2
- unm_ta42: (quality) unm_ta42<ta42> ZDB-PUB-060503-2
- unm_tc234e: (quality) unm_tc234e<tc234e> ZDB-PUB-060503-2
- unm_te322: (quality) unm_te322<te322> ZDB-PUB-060503-2
- unm_te374b: (quality) unm_te374b<te374b> ZDB-PUB-060503-2
- unm_tf234: (quality) unm_tf234<tf234> ZDB-PUB-060503-2
- unm_tg225: (quality) unm_tg225<tg225> ZDB-PUB-060503-2
- unm_tg279: (quality) unm_tg279<tg279> ZDB-PUB-060503-2
- unm_th276: (quality) unm_th276<th276> ZDB-PUB-060503-2
- unm_tm130e: (quality) unm_tm130e<tm130e> ZDB-PUB-060503-2
- unm_tm136: (quality) unm_tm136<tm136> ZDB-PUB-060503-2
- unm_tm83c: (quality) unm_tm83c<tm83c> ZDB-PUB-060503-2
- unm_to275b: (quality) unm_to275b<to275b> ZDB-PUB-060503-2
- unm_tq235b: (quality) unm_tq235b<tq235b> ZDB-PUB-060503-2
- unm_tu274a: (quality) unm_tu274a<tu274a> ZDB-PUB-060503-2
- unm_ty105g: (quality) unm_ty105g<ty105g> ZDB-PUB-060503-2
- unm_ty224: (quality) unm_ty224<ty224> ZDB-PUB-060503-2
- vis: (quality) vis<m630> (AB) ZDB-PUB-060503-2
- wde: (quality) wde<a7> (AB) ZDB-PUB-060503-2
- wib: (quality) wib<m384> (AB) ZDB-PUB-060503-2
- wnt11f2: (quality) wnt11f2<tz216/tz216> ZDB-PUB-060503-2; (quality) wnt11f2<tx226/tx226> ZDB-PUB-060503-2
- wup: (quality) wup<tj241b/tj241b> ZDB-PUB-060503-2
- yhd: (quality) yhd<rc1> ZDB-PUB-060503-2
- zez: (quality) zez<m111> (AB) ZDB-PUB-060503-2; (quality) zez<m512> (AB) ZDB-PUB-060503-2; (quality) zez<m97> (AB) ZDB-PUB-060503-2; 1 more
- znk: (quality) znk<m574> (AB) ZDB-PUB-060503-2
